Phenotype: pheromone-induced cell cycle arrest: increased
Species: Candida albicans SC5314
Database: Candida Genome Database phenotype annotations
Description: Arrest of the cell cycle that occurs in response to the presence of mating pheromones from cells of the opposite mating type.

Genes whose perturbation gives this phenotype (1):
- CPP1 (tyrosine/serine/threonine protein phosphatase): null, homozygous diploid, classical genetics PMID:30787119
